Organism: Rattus norvegicus
Source: NCI-Nature Pathway Interaction Database, Enrichment Map gene sets
Note: members projected from human orthologs

Genes (40):
Adam10 Apc Aph1b Axin1 Btrc Ccnd1 Crebbp Csnk1a1 Csnk2a1 Ctbp1 Ctnnb1 Dkk1 Dkk2 Dll1 Dvl1 Fbxw11 Fos Fzd1 Gsk3b Hdac1 Hnf1a Jun Lrp6 Map3k7 Mapk1
Mapk3 Myc Ncstn Nedd4 Nkd1 Nlk Notch1 Ppard Ppp2r5d Psen1 Psenen Tle1 Tle5 Wif1 Wnt1

Pathway: Presenilin action in Notch and Wnt signaling
